Organism: Macaca mulatta
Source: Gene Ontology annotations
Aspect: biological process
Evidence codes: IEA electronic annotation

Genes annotated directly (2):
- H6PD (hexose-6-phosphate dehydrogenase/glucose 1-dehydrogenase): involved in, IEA
- DGKQ (diacylglycerol kinase theta): involved in, IEA

Further genes annotated to more specific terms (5):
BMP2, BMP5, DKK3, REST, WNT4

GO term: regulation of cortisol biosynthetic process
Any process that modulates the frequency, rate or extent of cortisol biosynthetic process.
Identifier: GO:2000064
Synonyms: regulation of cortisol biosynthesis; regulation of cortisol formation; regulation of cortisol synthesis
Parent terms: is a regulation of ketone biosynthetic process; is a regulation of glucocorticoid biosynthetic process; is a regulation of alcohol biosynthetic process
Regulates: regulates cortisol biosynthetic process
Child terms with annotated genes: negative regulation of cortisol biosynthetic process (4); positive regulation of cortisol biosynthetic process (1)
